Phenotype: Embryonal neoplasm
Species: Homo sapiens
Database: Human Phenotype Ontology gene annotations
Identifier: HP:0002898
Synonyms: Embryonal neoplasia; Embryonal tumors; Embryonal tumours
Parent terms: is a Neoplasm by histology
Child terms with annotated genes: Hepatoblastoma (28); Embryonal rhabdomyosarcoma (5); Teratoma (12); Retinoblastoma (3); Embryonal renal neoplasm (50); Atypical teratoid/rhabdoid tumor (1)

Genes with this phenotype in their diseases (5):
- BCL10 (BCL10 immune signaling adaptor): Testicular Germ Cell Tumor (OMIM:273300)
- FGFR3 (fibroblast growth factor receptor 3): Testicular Germ Cell Tumor (OMIM:273300)
- GPC3 (glypican 3): Simpson-Golabi-Behmel syndrome type 1 (OMIM:312870)
- KIT (KIT proto-oncogene, receptor tyrosine kinase): Testicular Germ Cell Tumor (OMIM:273300)
- STK11 (serine/threonine kinase 11): Testicular Germ Cell Tumor (OMIM:273300)

Further genes annotated to more specific terms (81):
- DLK1 (delta like non-canonical Notch ligand 1)
- MAP3K1 (mitogen-activated protein kinase kinase kinase 1)
- ARID1B (AT-rich interaction domain 1B)
- PSMD12 (proteasome 26S subunit, non-ATPase 12)
- APC (APC regulator of Wnt signaling pathway)
- HDAC4 (histone deacetylase 4)
- SOX11 (SRY-box transcription factor 11)
- SMARCD1 (SWI/SNF related BAF chromatin remodeling complex subunit D1)
- DPF2 (double PHD fingers 2)
- SLC37A4 (solute carrier family 37 member 4)
- CDKN1C (cyclin dependent kinase inhibitor 1C)
- SMARCC2 (SWI/SNF related BAF chromatin remodeling complex subunit C2)
- GeneID:105259599
- TRIM28 (tripartite motif containing 28)
- NR0B1 (nuclear receptor subfamily 0 group B member 1)
- CHEK2 (checkpoint kinase 2)
- BRCA2 (BRCA2 DNA repair associated)
- SMARCE1 (SWI/SNF related BAF chromatin remodeling complex subunit E1)
- PDE11A (phosphodiesterase 11A)
- SOX4 (SRY-box transcription factor 4)
- WT1 (WT1 transcription factor)
- BUB1 (BUB1 mitotic checkpoint serine/threonine kinase)
- SMARCA4 (SWI/SNF related BAF chromatin remodeling complex subunit ATPase 4)
- PHF21A (PHD finger protein 21A)
- NR5A1 (nuclear receptor subfamily 5 group A member 1)
- CDC73 (cell division cycle 73)
- NF1 (neurofibromin 1)
- KCNQ1 (potassium voltage-gated channel subfamily Q member 1)
- PTCH1 (patched 1)
- DIS3L2 (DIS3 like 3'-5' exoribonuclease 2)
- BLM (BLM RecQ like helicase)
- DZIP1L (DAZ interacting zinc finger protein 1 like)
- VAMP7 (vesicle associated membrane protein 7)
- PALB2 (partner and localizer of BRCA2)
- HRAS (HRas proto-oncogene, GTPase)
- CTR9 (CTR9 component of Paf1/RNA polymerase II complex)
- POU6F2 (POU class 6 homeobox 2)
- PRKAR1A (protein kinase cAMP-dependent type I regulatory subunit alpha)
- BUB3 (BUB3 mitotic checkpoint protein)
- ZFPM2 (zinc finger protein, FOG family member 2)
- ASXL1 (ASXL transcriptional regulator 1)
- SKIC3 (SKI3 subunit of superkiller complex)
- C1S (complement C1s)
- ARID2 (AT-rich interaction domain 2)
- TP53 (tumor protein p53)
- CEP57 (centrosomal protein 57)
- MAD1L1 (mitotic arrest deficient 1 like 1)
- SMARCB1 (SWI/SNF related BAF chromatin remodeling complex subunit B1)
- BMPER (BMP binding endothelial regulator)
- MEG3 (maternally expressed 3)
- BUB1B (BUB1 mitotic checkpoint serine/threonine kinase B)
- FIBP (FGF1 intracellular binding protein)
- WWOX (WW domain containing oxidoreductase)
- ALX4 (ALX homeobox 4)
- TRIP13 (thyroid hormone receptor interactor 13)
- APC2 (APC regulator of Wnt signaling pathway 2)
- KCNQ1OT1 (KCNQ1 opposite strand/antisense transcript 1)
- SKIC2 (SKI2 subunit of superkiller complex)
- DHX37 (DEAH-box helicase 37)
- MSH3 (mutS homolog 3)
- PKHD1 (PKHD1 ciliary IPT domain containing fibrocystin/polyductin)
- SRY (sex determining region Y)
- GATA4 (GATA binding protein 4)
- DICER1 (dicer 1, ribonuclease III)
- PIK3CA (phosphatidylinositol-4,5-bisphosphate 3-kinase catalytic subunit alpha)
- SETBP1 (SET binding protein 1)
- TRIM37 (tripartite motif containing 37)
- MNX1 (motor neuron and pancreas homeobox 1)
- GPC4 (glypican 4)
- SPRED1 (sprouty related EVH1 domain containing 1)
- H19 (H19 imprinted maternally expressed transcript)
- ARID1A (AT-rich interaction domain 1A)
- RB1 (RB transcriptional corepressor 1)
- EXT2 (exostosin glycosyltransferase 2)
- SOX9 (SRY-box transcription factor 9)
- SLC67A1 (solute carrier family 67 member 1)
- PAX6 (paired box 6)
- IGF2 (insulin like growth factor 2)
- REST (RE1 silencing transcription factor)
- RTL1 (retrotransposon Gag like 1)
- NSD1 (nuclear receptor binding SET domain protein 1)
